# Cancer cell, Skin, Melanoma

Organism: Homo sapiens
Source: CellMarker 2.0
Tissue: Skin
Condition: Melanoma

Marker genes (16):
- MCAM (melanoma cell adhesion molecule): reported as CD146; experiment (PMID 35042524)
- PMEL (premelanosome protein): reported as HMB45; experiment (PMID 30877273, 32553158)
- SOX10 (SRY-box transcription factor 10): experiment (PMID 30877273, 32553158)
- RANBP2 (RAN binding protein 2): reported as TRP2; experiment (PMID 32553158)
- Melan A: experiment (PMID 30877273)
- S100B (S100 calcium binding protein B): experiment (PMID 31806053)
- MITF (melanocyte inducing transcription factor): experiment (PMID 32553158)
- MLANA (melan-A): experiment (PMID 31801909)
- S100A1 (S100 calcium binding protein A1): reported as S100; experiment (PMID 35042524)
- DCT (dopachrome tautomerase): experiment (PMID 32284588)
- Pmel-1: experiment (PMID 35042524)
- TYR (tyrosinase): experiment (PMID 32553158)
- LDH: experiment (PMID 35042524)
- ZAR1 (zygote arrest 1): experiment (PMID 32828887)
- PRSS1 (serine protease 1): reported as TRP1; experiment (PMID 32553158)
- CD36 (CD36 molecule (CD36 blood group)): experiment (PMID 31375515)

Cell Ontology: CL:0001064
Papers: Uterine and vaginal sarcomas resembling fibrosarcoma: a clinicopathological and molecular analysis of 13 cases showing common NTRK-rearrangements and the description of a COL1A1-PDGFB fusion novel to uterine neoplasms. Modern pathology : an official journal of the United States and Canadian Academy 2019 (PMID 30877273) | A Fatty Acid Oxidation-dependent Metabolic Shift Regulates the Adaptation of BRAF-mutated Melanoma to MAPK Inhibitors. Clinical cancer research : an official journal of the American Association for 2019 (PMID 31375515) | Discovery of specialized NK cell populations infiltrating human melanoma metastases. JCI insight 2019 (PMID 31801909) | Tumor microenvironment-derived S100A8/A9 is a novel prognostic biomarker for advanced melanoma patients and during immunotherapy with anti-PD-1 antibodies. Journal for immunotherapy of cancer 2019 (PMID 31806053) | Multimodel preclinical platform predicts clinical response of melanoma to immunotherapy. Nature medicine 2020 (PMID 32284588) | Disseminated Melanoma Cells Transdifferentiate into Endothelial Cells in Intravascular Niches at Metastatic Sites. Cell reports 2020 (PMID 32553158) | The ZAR1 protein in cancer; from epigenetic silencing to functional characterisation and epigenetic therapy of tumour suppressors. Biochimica et biophysica acta. Reviews on cancer 2020 (PMID 32828887) | Mol Cancer. Molecular cancer 2022 (PMID 35042524)
